Organism: Homo sapiens
Source: miEAA, HMDD precursor

microRNAs (32):
- hsa-mir-27a
- hsa-mir-146b
- hsa-mir-183
- hsa-mir-20a
- hsa-mir-21
- hsa-mir-222
- hsa-mir-149
- hsa-mir-34a
- hsa-mir-221
- hsa-mir-144
- hsa-mir-429
- hsa-mir-20b
- hsa-mir-27b
- hsa-mir-22
- hsa-mir-122
- hsa-mir-29c
- hsa-mir-451a
- hsa-mir-200a
- hsa-mir-577
- hsa-mir-29a
- hsa-mir-375
- hsa-mir-150
- hsa-mir-155
- hsa-mir-33a
- hsa-mir-182
- hsa-mir-96
- hsa-mir-192
- hsa-mir-197
- hsa-mir-17
- hsa-mir-10b
- hsa-mir-33b
- hsa-mir-200b

microRNA set: Fatty Liver, Non-Alcoholic
